Organism: Danio rerio
Source: FishEnrichr library Phenotype GeneRIF Predicted zscore
Set type: genes predicted for the term from their co-expression with genes already linked to it

Genes (72):
- slit2 (slit homolog 2 (Drosophila))
- slc8a4a (solute carrier family 8 member 4a)
- slit1a (slit homolog 1a (Drosophila))
- adora2aa (adenosine A2a receptor a)
- nr4a3 (nuclear receptor subfamily 4, group A, member 3)
- tgfb1a (transforming growth factor, beta 1a)
- zic2a (zic family member 2 (odd-paired homolog, Drosophila), a)
- hsp90aa1.2 (heat shock protein 90 alpha family class A member 1, tandem duplicate 2)
- tie1 (tyrosine kinase with immunoglobulin-like and EGF-like domains 1)
- hsp70.3 (heat shock cognate 70-kd protein, tandem duplicate 3)
- kidins220b (kinase D interacting substrate 220b)
- fosl2 (FOS like 2, AP-1 transcription factor subunit)
- olfm1a (olfactomedin 1a)
- nr5a1a (nuclear receptor subfamily 5, group A, member 1a)
- vamp2 (vesicle-associated membrane protein 2)
- npas4l (neuronal PAS domain protein 4 like)
- atp6ap2 (ATPase H+ transporting accessory protein 2)
- msi2b (musashi RNA-binding protein 2b)
- pcdh15a (protocadherin-related 15a)
- diras1a (DIRAS family GTPase 1a)
- per2 (period circadian clock 2)
- ifng1r (interferon gamma related)
- lurap1 (leucine rich adaptor protein 1)
- elovl4a (ELOVL fatty acid elongase 4a)
- appa (amyloid beta precursor protein a)
- cdk5r1b (cyclin dependent kinase 5, regulatory subunit 1b (p35))
- nsmfb (NMDA receptor synaptonuclear signaling and neuronal migration factor b)
- kif1b (kinesin family member 1B)
- zic3 (zic family member 3 heterotaxy 1 (odd-paired homolog, Drosophila))
- aicda (activation induced cytidine deaminase)
- foxo6b (forkhead box O6 b)
- ntrk2b (neurotrophic tyrosine kinase, receptor, type 2b)
- spon1b (spondin 1b)
- tcf7l2 (transcription factor 7 like 2)
- cacna1ab (calcium voltage-gated channel subunit alpha1 Ab)
- celf2 (cugbp, Elav-like family member 2)
- sim1a (SIM bHLH transcription factor 1a)
- tafazzin (tafazzin, phospholipid-lysophospholipid transacylase)
- fosab (Fos proto-oncogene, AP-1 transcription factor subunit b)
- draxina (dorsal inhibitory axon guidance protein a)
- pth4 (parathyroid hormone 4)
- nsfa (N-ethylmaleimide-sensitive factor a)
- tnni1a (troponin I type 1a (skeletal, slow))
- spred2b (sprouty related EVH1 domain containing 2b)
- dner (delta/notch like EGF repeat containing)
- hdac4 (histone deacetylase 4)
- sult4a1 (sulfotransferase family 4A, member 1)
- zic1 (zic family member 1 (odd-paired homolog, Drosophila))
- kcnip3b (potassium voltage-gated channel interacting protein 3b)
- clstn1 (calsyntenin 1)
- tll1 (tolloid-like 1)
- mycbp2 (MYC binding protein 2)
- avpr1ab (arginine vasopressin receptor 1Ab)
- ndr2 (nodal-related 2)
- fgf5 (fibroblast growth factor 5)
- rxfp1 (relaxin family peptide receptor 1)
- foxo6a (forkhead box O6 a)
- mul2 (mitochondrial E3 ubiquitin protein ligase 2)
- clcn2b (chloride voltage-gated channel 2b)
- mapk8b (mitogen-activated protein kinase 8b)
- neurod1 (neuronal differentiation 1)
- abrab (actin binding Rho activating protein b)
- atp6v1aa (ATPase H+ transporting V1 subunit Aa)
- hdac9b (histone deacetylase 9b)
- gcgrb (glucagon receptor b)
- opn4xb (opsin 4xb)
- ldb2a (LIM domain binding 2a)
- adarb1a (adenosine deaminase RNA specific B1a)
- scube1 (signal peptide, CUB domain, EGF-like 1)
- cyp21a2 (cytochrome P450 family 21 subfamily A member 2)
- pcdh19 (protocadherin 19)
- sox17 (SRY-box transcription factor 17)

Gene list: cell migration involved in sprouting angiogenesis
